# lipidrich

Organism: Homo sapiens
Source: Harmonizome dataset GeneRIF Biological Term Annotations
Set type: biological term
Association: gene-biological term associations from literature-supported statements describing functions of genes
Measurement: association by literature curation

Genes (10):
- APOC3 (apolipoprotein C3)
- ERBB2 (erb-b2 receptor tyrosine kinase 2)
- F3 (coagulation factor III, tissue factor)
- GP6 (glycoprotein VI platelet)
- GPR132 (G protein-coupled receptor 132)
- GZMB (granzyme B)
- HABP2 (hyaluronan binding protein 2)
- NOD2 (nucleotide binding oligomerization domain containing 2)
- PLIN2 (perilipin 2)
- TFPI (tissue factor pathway inhibitor)
